Organism: Homo sapiens
Source: Enrichr library COMPARTMENTS Curated 2025
Set type: proteins located in a subcellular compartment
Resource: https://compartments.jensenlab.org/Search

Genes (60):
PCDH15, GRK4, CNGB1, GNB1, RP1L1, NAPEPLD, RPGR, GUCY2F, OPN4, GNAT3, PDE6B, GUCA1C, DHRS3, RD3, GNA11, CEP250, USH1C, CFAP410, BSG, OPN1SW, MYO7A, GRK7, LYAR, MAGI2, ABCA4,
GUCA1ANB-GUCA1A, STX3, OPN3, GNAT1, OPN1MW3, PDE6G, RHOD, GNGT1, PCARE, SPTBN5, PDE6A, GNAT2, TULP1, CNGA1, GNAQ, RRH, ATP1A4, MAPRE2, GUCA1B, GRK1, CNGB3, CIB2, OCRL, PROM1, ALPK3,
SLC24A4, RNF7, PPEF2, PRCD, PDE6H, PNKD, OPN1LW, SPATA7, GUCY2D, SHANK2

Gene set: PHOTORECEPTOR OUTER SEGMENT
